# opsin transport

Organism: Danio rerio
Source: Gene Ontology annotations
Aspect: biological process
Evidence codes: IGI genetic interaction; IMP mutant phenotype; ISS sequence or structural similarity

The directed movement of an opsin (a G protein-coupled receptor of photoreceptor cells) into, out of or within a cell, or between cells, or within a multicellular organism by means of some agent such as a transporter or pore.

Genes annotated directly (8):
- b9d2 (B9 domain containing 2): acts upstream of or within, IGI with ZFIN:ZDB-MRPHLNO-080107-2, ZFIN:ZDB-MRPHLNO-120402-3 PMID:21602787; IGI with ZFIN:ZDB-MRPHLNO-080929-3, ZFIN:ZDB-MRPHLNO-120402-3 PMID:21602787; IMP PMID:21602787 | involved in, IMP PMID:21602787
- dync1li1 (dynein, cytoplasmic 1, light intermediate chain 1): acts upstream of or within, IMP PMID:36682603
- eys (EGF-like photoreceptor maintenance factor): acts upstream of or within, IMP PMID:33514863
- ift122 (intraflagellar transport 122 homolog (Chlamydomonas)): acts upstream of or within, IMP PMID:27681595
- ift70 (intraflagellar transport 70): acts upstream of or within, IGI with ZFIN:ZDB-MRPHLNO-080107-2, ZFIN:ZDB-MRPHLNO-080929-3 PMID:21602787; IGI with ZFIN:ZDB-MRPHLNO-080107-2, ZFIN:ZDB-MRPHLNO-120402-3 PMID:21602787
- ift74 (intraflagellar transport 74): acts upstream of or within, IMP PMID:34502236
- invs (inversin): acts upstream of or within, IGI with ZFIN:ZDB-MRPHLNO-080107-2, ZFIN:ZDB-MRPHLNO-080929-3 PMID:21602787; IGI with ZFIN:ZDB-MRPHLNO-080929-3, ZFIN:ZDB-MRPHLNO-120402-3 PMID:21602787; IMP PMID:21602787
- kif3b (kinesin family member 3B): involved in, ISS

Identifier: GO:0036372
Parent terms: is a protein transport
